# GRHL3 (grainyhead like transcription factor 3)

Organism: Homo sapiens
Source: ChEA3 tissue library, all tissues
Content: genes co-expressed with the factor in samples of this tissue

Co-expressed genes (300):
TGM1, LYPD3, PGLYRP3, IVL, CERS3, PPL, ZNF750, GJB6, IL36RN, SPRR2D, RHCG, SPRR2A, SPRR1B, LY6D, SPRR1A, KLK13, TRIM29, GJB2, TMPRSS11D, SBSN, TGM3, SPRR2E, ALOX12B, ALOXE3, CRYBG2,
A2ML1, NCCRP1, SPINK5, KRT16, CNFN, SERPINB13, CDSN, SPRR2G, LAD1, DSC3, DSG3, KRTDAP, JUP, IFFO2, PLA2G2F, KRT13, KPRP, KRT6A, KRT6C, PERP, SFN, WFDC5, SPRR2B, TP63, RP1-20N18.10,
KLK7, ABCA12, KRT78, PKP1, DUOXA1, TACSTD2, SULT2B1, EVPL, LCE2D, CALML5, SERPINB12, LCE1F, PKP3, NECTIN1, S100A7, PGLYRP4, CSTA, LCE2C, SLURP1, DSP, CAPNS2, LCE2B, LCE1C, LCE3D, PI3,
TMPRSS11E, MUC21, RAB25, DSC1, DMKN, LGALS7B, S100A7A, SACK1C, CTC-518B2.8, GJB5, ASPRV1, KRT15, KPLCE, CRNN, RNF39, IL36G, KRT4, DEFB4A, CRCT1, KRT14, LCE6A, FLG, GJB3, LCE1A, LY6G6C,
SCEL, FOXN1, KLK10, EPS8L1, SPRR2F, KRT1, SACK1G, DSG1, IRF6, SPRR3, HR, PLA2G4F, FLG2, KRT6B, CAPN14, LORICRIN, PRSS22, KRT80, ADGRF4, CASP14, SLC10A6, SACK1B, LCE2A, MAB21L4, KLK12,
AQP3, SDC1, LGALS7, KRT10, DSC2, PLA2G4E, NECTIN4, GRHL1, CWH43, GBP6, IL20RB, POF1B, S100A14, EPN3, LCE1B, EPHX3, KLF5, ESRP2, C1orf116, ESRP1, SERPINB4, RARG, CYSRT1, EHF, SDR9C7,
CLDN1, NDRG1, CLCA2, PPP1R13L, GJB4, ITPKC, KRT8P9, PROM2, ALDH3B2, ANXA8L1, C6orf132, SACK1H, GPR87, ALS2CL, SERPINB5, CSTB, SPINT1, BICDL2, RIPK4, NHSL3, TENT5B, CYP4F22, CDH1, KLK5, FAM25A,
KRT5, SERPINA12, ENDOU, FHIP1A, RNASE7, PADI3, CDC42BPG, TNS4, VSIG10L, LCE3E, CDH3, CALML3, KRT16P3, TMPRSS11A, DEFB4B, RAPGEFL1, GSDMC, BPIFC, TMEM79, KLK8, FAT2, KRT17, ARHGEF5, GRHL2, IL37,
PLEKHN1, FGFBP1, HSPB1, COL17A1, IGFL1, MUC7, KCNK7, ZBTB7C, XKRX, MAL, CRYBG1, SEMA3F, RHOV, KCTD11, UPK2, CLTB, FERMT1, KRT2, PSAPL1, GPR15LG, ANXA8, UPK1A, OVOL1, PITX1, LCE1E,
TMPRSS13, MUC22, AHNAK2, MPZL2, SPNS2, ZNF185, DUSP7, MAP3K6, RHOD, HAS3, PLA2G4D, FGFR3, TTC9, GIPC1, LYPD2, SOX15, RPTN, BNC1, GLTP, WFDC12, CBLC, CCDC6, FXYD4, MYO5B, MAL2,
CTNND1, CAPN1, SH3RF2, FAM110C, TMPRSS11B, DUOX1, PNLIPRP3, LIPM, CNOT12, PLCH2, TMEM86A, STK24, RDH12, PSORS1C2, S100A16, SDR16C5, KRT77, TJP2, FABP5P7, SSH3, TGM5, MICALL1, PAX9, EPHA2, SLC9A1,
SCNN1B, PPARD, SNX33, ST14, ECM1, ARHGEF37, GSDMA, ARHGEF34P, F11R, TINCR, LSR, CARD18, MSX2, FXYD3, SEMA4B, KLK11, MICAL2, BTBD16, CAMSAP3, BNIPL, CST6, SPINK7, IGSF3, GATA3, CLDN4
